tp53bp2b
Danio rerio, FishEnrichr library GO Biological Process 2018

Set type: genes annotated to a Gene Ontology biological process

Genes (53):
- atp5if1b (ATP synthase inhibitory factor subunit 1b)
- atxn7 (ataxin 7)
- c3a.1 (complement C3a, tandem duplicate 1)
- camk1db (calcium/calmodulin dependent protein kinase IDb)
- cmn (calymmin)
- cul2 (cullin 2)
- dnmt3bb
- eef2b (eukaryotic translation elongation factor 2b)
- exosc3 (exosome component 3)
- faf1 (Fas associated factor 1)
- fcho2 (FCH and mu domain containing endocytic adaptor 2)
- foxo3b (forkhead box O3b)
- fto (FTO alpha-ketoglutarate dependent dioxygenase)
- gart (phosphoribosylglycinamide formyltransferase)
- gne (glucosamine (UDP-N-acetyl)-2-epimerase/N-acetylmannosamine kinase)
- hip1 (huntingtin interacting protein 1)
- itpr3 (inositol 1,4,5-trisphosphate receptor, type 3)
- kat6a (lysine acetyltransferase 6A)
- lin28ab (lin-28 RNA binding posttranscriptional regulator Ab)
- lin28b (lin-28 RNA binding posttranscriptional regulator B)
- mapk3 (mitogen-activated protein kinase 3)
- mob1a (MOB kinase activator 1A)
- mtm1 (myotubularin 1)
- mtmr14 (myotubularin related protein 14)
- myb (MYB proto-oncogene, transcription factor)
- myhz2 (myosin, heavy polypeptide 2, fast muscle specific)
- ndufaf7 (NADH:ubiquinone oxidoreductase complex assembly factor 7)
- opa1 (OPA1 mitochondrial dynamin like GTPase)
- paics (phosphoribosylaminoimidazole carboxylase, phosphoribosylaminoimidazole succinocarboxamide synthetase)
- pcsk7 (proprotein convertase subtilisin/kexin type 7)
- prpf4 (pre-mRNA splicing tri-snRNP complex factor PRPF4)
- rab18a (RAB18A, member RAS oncogene family)
- rab18b (RAB18B, member RAS oncogene family)
- rpl35 (ribosomal protein L35)
- rpl35a (ribosomal protein L35a)
- rpl38 (ribosomal protein L38)
- rps14 (ribosomal protein S14)
- rps15 (ribosomal protein S15)
- rps19 (ribosomal protein S19)
- rps29 (ribosomal protein S29)
- rps8a (ribosomal protein S8a)
- sdccag8 (SHH signaling and ciliogenesis regulator sdccag8)
- slc16a2 (solute carrier family 16 member 2)
- smad5 (SMAD family member 5)
- smg5 (SMG5 nonsense mediated mRNA decay factor)
- sparc (secreted protein, acidic, cysteine-rich (osteonectin))
- stra6 (signaling receptor and transporter of retinol STRA6)
- tab2 (TGF-beta activated kinase 1 (MAP3K7) binding protein 2)
- tbx2a (T-box transcription factor 2a)
- ucmab (upper zone of growth plate and cartilage matrix associated b)
- vcp (valosin containing protein)
- wnt11 (wingless-type MMTV integration site family, member 11)
- wnt9a (wingless-type MMTV integration site family, member 9A)
